Gene-disease associations from all sources, text mining included, DisGeNET
Organism: Homo sapiens
Each line gives the genes, then the name.

TTR -> Amyloid Polyneuropathy, Swiss Type
TTR -> Amyloid deposition in the vitreous humor
TGFBI, GSN, LTF, WDHD1 -> Amyloid of cornea
TTR -> Amyloid of vitreous
PRNP -> Amyloidosis of peripheral nerves
PRNP -> Amyloidosis, Cerebral, with Spongiform Encephalopathy
TARDBP -> Amyotrophic Lateral Sclerosis 10
FUS -> Amyotrophic Lateral Sclerosis 6, Autosomal Recessive
ANG, RNASE4, C9orf72 -> Amyotrophic Lateral Sclerosis 9
OPTN, ALS2 -> Amyotrophic Lateral Sclerosis, Autosomal Recessive
CHMP2B -> Amyotrophic Lateral Sclerosis, Chmp2B-Related
FUS -> Amyotrophic lateral sclerosis, type 6
MYH7, KLHL9 -> Amyotrophy of ankle musculature
ENO1, RN7SL263P -> Anaemia, postpartum
MIR214 -> Anal Fissure
MNX1, IL17A, TXLNG -> Anal Fistula
CDKN2A, H3P10 -> Anal LSIL
SCN9A -> Anal Pain, CTCAE 5
IFNG, IL4 -> Anal abscess
CFTR -> Anal and rectal conditions
DOCK8 -> Anal canal squamous carcinoma
PALB2, ACAD8 -> Anal canal squamous cell carcinoma
EGFR, KRAS -> Anal cancer metastatic
EGFR, KRAS -> Anal cancer recurrent
PDXP -> Anal infection
MACROH2A2 -> Anal intraepithelial neoplasia I and II (AIN I and II) (histologically confirmed)
ATP2A2, DKC1 -> Anal mucosal leukoplakia
SCN9A -> Anal pain
ACAD8 -> Anal skin tag
BAAT -> Anal sphincter hypertonia
SPEN -> Anal warts
ALB -> Analbuminemia
IDH1, IDH2 -> Anaplastic Astrocytoma, IDH-Mutant
IDH1, IDH2, LGALS3, NOS1, NOS2 -> Anaplastic Astrocytoma, IDH-Wildtype
ALK -> Anaplastic Medulloblastoma
SSTR2 -> Anaplastic Oligodendroglioma, IDH-Mutant and 1p/19q-Codeleted
DICER1 -> Anaplastic Sarcoma of the Kidney
TNFRSF8, TP53 -> Anaplastic diffuse large B-cell lymphoma
BRAF, MAP2K7, TP53 -> Anaplastic ganglioglioma
ALK -> Anaplastic large cell lymphoma T- and null-cell types refractory
